Transcription factor: ZSCAN18 (zinc finger and SCAN domain containing 18)
Species: Homo sapiens
Database: ChEA3, Enrichr query co-occurrence library
Content: the 300 genes that most often appear with the factor in gene lists submitted for enrichment analysis

Co-occurring genes (299):
EGR1, PXDN, NCOA3, LRIG1, HOOK2, BHLHE40, HOOK1, FOS, SERPINB8, TXNIP, ITM2C, DPYSL2, SMIM29, CDKN1A, PTP4A3, DPYSL3, CRIP2, MRTFA, PRNP, CHD6, COLEC11, CXCL10, CCND2, PKN1, DUSP12,
ABCA1, PCDHB16, VCAN, LPAR1, DDR2, ATF3, KLF4, DLEC1, CELSR1, CITED2, AURKB, BASP1, DDIT4, ID3, VIM, TSC22D3, CLU, BEX4, SOX4, AHNAK, IGFBP5, DUSP6, BTG2, SGK1, SERPINE2,
THBS1, CTSF, CACNA1A, PLPPR3, FXYD6, GPX3, FGFR1, SLC22A17, RHOB, CYP1B1, IRS2, CCND1, COL5A1, BACH2, FOSB, CAMK2N1, ID4, RORA, MARCKSL1, AKAP12, CSTB, FZD9, CBX7, CYFIP2, IGFBP2,
SLC2A3, CIRBP, CPA4, EFNB2, KLF9, MYL9, UCHL1, ABLIM1, TIMP2, CADM1, NAP1L3, BEX2, CKB, EFEMP1, RETREG1, APOE, ID2, NREP, ENO2, MAP1B, TAGLN, CADPS2, F2R, ENC1, NELL2,
TUBA1A, DKK3, PIK3IP1, STMN3, ACTA2, HHAT, MLF2, GDF15, SULF2, PDK4, SPARC, COL18A1, TIMP3, ZFP36L1, ARL4C, CCN2, TNS1, SOCS2, FBXO32, SETBP1, CYBRD1, COL1A1, PMEPA1, RGS2, TINAGL1,
NPTX2, PCDHGA5, TPM1, FADS1, SOX11, TGFBI, JUN, MELTF, IGFBP7, IFITM3, H1-2, PPP1R15A, CXCL12, LTBP4, FCGRT, CPE, ZBTB16, DUSP5, NIBAN1, MEST, GJA1, CXCR4, COBL, NCALD, PDPK1,
IFI44, DHRS3, PHLDA1, BCL11A, LGALS3BP, CDH2, TCF7L2, JUNB, ATP1B1, SELENOP, LTBP2, NDN, PRSS23, CDKN1C, ASNS, PEG3, BEX1, NRCAM, MDK, HOPX, GADD45A, IGFBP3, CTDSP2, PRKCSH, AUTS2,
EPHX2, SATB1, PBX1, PHGDH, NFIB, KLF2, EPAS1, MT2A, CFH, BTG1, VEGFA, SPINT2, ADGRG1, MYLK, BCL2, HECA, HTRA1, SORBS2, CD44, ARID5B, COL6A1, OSER1, MTSS1, FLNB, ENPP2,
IER3, CHST15, DUSP4, MYH10, TRIB1, POLR1B, GNG11, MEGF6, RRAGD, GAS7, QPCT, KIF5C, NFIA, PDE4B, SOX9, NDRG1, POLR2D, FANCA, PTPRN2, COL4A2, SFRP1, TRIB2, ZBTB20, FSTL1, IGFBP4,
OLFM1, TRAF3, NAV2, SYNPO, LGALSL, PALLD, LPIN1, ISG15, NBEA, CHEK2, HMOX1, GPRASP1, PGAP3, KLF6, RGCC, ACKR3, MEIS2, DCLK1, SLIT2, SLC38A1, NUAK1, COL6A2, CCL2, RTN1, LY6E,
ID1, TGFBR3, SSBP2, GNG2, NR4A2, TPM2, LIMCH1, POLR1G, SYNE1, PDE4D, GSN, MFGE8, ADRB2, STAT1, EVL, PTGER4, ABAT, PLPP3, TMTC1, EMP1, PLEKHB1, FRZB, SLC7A5, PLAGL1, PXMP2,
LMO7, EPHA4, TSC22D1, EEF1A2, OPTN, PLXDC2, VSIG2, ARHGEF3, G0S2, KIT, TLE2, EDNRB, NEURL1, C3, LAMA5, FN1, EPRS1, GRB10, MATN2, ROBO1, JUND, TNIK, HSPA2, LGALS1
